Organism: Homo sapiens
Source: Harmonizome dataset GeneSigDB Published Gene Signatures
Set type: PubMedID
Association: gene-PubMedID associations by PubMedID of publication reporting gene signature
Measurement: association by data aggregation

Genes (42):
- PCCA (propionyl-CoA carboxylase subunit alpha)
- CYFIP1 (cytoplasmic FMR1 interacting protein 1)
- DBN1 (drebrin 1)
- SMARCA1 (SNF2 related chromatin remodeling ATPase 1)
- ZNF3 (zinc finger protein 3)
- RHOC (ras homolog family member C)
- CHL1 (cell adhesion molecule L1 like)
- CRY1 (cryptochrome circadian regulator 1)
- FZD2 (frizzled class receptor 2)
- TBC1D9 (TBC1 domain family member 9)
- ENPP2 (ectonucleotide pyrophosphatase/phosphodiesterase 2)
- PTP4A3 (protein tyrosine phosphatase 4A3)
- ACTN1 (actinin alpha 1)
- DUSP5 (dual specificity phosphatase 5)
- CCL5 (C-C motif chemokine ligand 5)
- FSCN1 (fascin actin-bundling protein 1)
- PRKCB (protein kinase C beta)
- NFE2L3 (NFE2 like bZIP transcription factor 3)
- SPRY2 (sprouty RTK signaling antagonist 2)
- ZNF268 (zinc finger protein 268)
- SPARC (secreted protein acidic and cysteine rich)
- ATXN1 (ataxin 1)
- CCND1 (cyclin D1)
- COQ8A (coenzyme Q8A)
- SERPINF1 (serpin family F member 1)
- CCL4L2 (C-C motif chemokine ligand 4 like 2)
- TPM2 (tropomyosin 2)
- PHYH (phytanoyl-CoA 2-hydroxylase)
- OAS1 (2'-5'-oligoadenylate synthetase 1)
- CST3 (cystatin C)
- FARP1 (FERM, ARH/RhoGEF and pleckstrin domain protein 1)
- NMT2 (N-myristoyltransferase 2)
- TYRO3 (TYRO3 protein tyrosine kinase)
- CNN3 (calponin 3)
- CASP6 (caspase 6)
- OPTN (optineurin)
- IGF2R (insulin like growth factor 2 receptor)
- SLC16A4 (solute carrier family 16 member 4)
- HOMER3 (homer scaffold protein 3)
- AEBP1 (AE binding protein 1)
- TIAM1 (TIAM Rac1 associated GEF 1)
- ID1 (inhibitor of DNA binding 1)

Gene list: 18024791-Table2
Study: PMID:18024791
Link: http://genesigdb.org/genesigdb/signaturedetail.jsp?signatureId=18024791-Table2
